Abnormal Iron Homeostasis MP:0005637
Mus musculus, Enrichr library MGI Mammalian Phenotype Level 4 2024

Set type: genes associated with a phenotype
Resource: http://www.informatics.jax.org/

Genes (28):
- Tfr2 (transferrin receptor 2)
- Fbxl5 (F-box and leucine-rich repeat protein 5)
- Gast (gastrin)
- Ank1 (ankyrin 1, erythroid)
- Rasd1 (RAS, dexamethasone-induced 1)
- Slc11a2 (solute carrier family 11 (proton-coupled divalent metal ion transporters), member 2)
- Atp4a (ATPase, H+/K+ exchanging, gastric, alpha polypeptide)
- Exoc6 (exocyst complex component 6)
- Tfrc (transferrin receptor)
- Hfe (homeostatic iron regulator)
- Tet1 (tet methylcytosine dioxygenase 1)
- Picalm (phosphatidylinositol binding clathrin assembly protein)
- Hmox1 (heme oxygenase 1)
- Hjv (hemojuvelin BMP co-receptor)
- Eif2ak1 (eukaryotic translation initiation factor 2 alpha kinase 1)
- Ndfip2 (Nedd4 family interacting protein 2)
- Fth1 (ferritin heavy polypeptide 1)
- Aco1 (aconitase 1)
- Trp53 (transformation related protein 53)
- Ireb2 (iron responsive element binding protein 2)
- Steap3 (STEAP family member 3)
- Nfe2l2 (nuclear factor, erythroid derived 2, like 2)
- Tmprss6 (transmembrane serine protease 6)
- Trf (transferrin)
- Slc40a1 (solute carrier family 40 (iron-regulated transporter), member 1)
- Ndfip1 (Nedd4 family interacting protein 1)
- Cp (ceruloplasmin)
- Ltf (lactotransferrin)
